Cystine nephrolithiasis
Homo sapiens, Human Phenotype Ontology gene annotations

A cystine stone is a type of kidney stone that is yellowish brown with a granular surface. They are observed in individuals with Cystinuria and tend to be of early onset, to occur repeatedly, and to be associated with urinary tract infections.

Identifier: HP:6001031
Parent terms: is a Kidney stone

Genes with this phenotype in their diseases (1):
- CTNS (cystinosin, lysosomal cystine transporter): nephropathic cystinosis (OMIM:219800)
